Organism: Homo sapiens
Source: ENCORI (starBase), predicted sites supported by Argonaute CLIP-seq

Targets (1439):
BRWD1 SMARCA2 TXLNG MAFG RANGAP1 ZFP36L1 SEC24A MYH9 ZBTB34 PKD1 VSIG10L LGR4 DEF8 ZNF813 ZCCHC2 MTPN EXTL3 ATP1B1 BTAF1 ETS1 RNF114 UBXN7 POM121C PSMD14 DLST
SH3KBP1 CERK SGPL1 ACTL6A KIF3B KIF13A ROBO4 ZSWIM5 SRL CACNA1H SNX27 MARCHF7 COX4I1 GFPT1 VPS36 UBA52 PRMT2IP WWP2 HEG1 PGAM1 HLF TMEM178A RHOF RRP1B TMEM248
CDC25B HDGF UNK GHDC LSS DSEL XPO7 RTN4 GMEB2 FAM43A RTL8C CDKN1A SLC9A6 MET PFKFB2 SPOPL ATF3 TASOR2 ILRUN TEAD1 CSRNP3 CBX7 ARSJ RNF2 ABCC2
UFL1 EPDR1 AFF4 PITHD1 YME1L1 ATP6V1E1 GNB4 TRIB2 ARPC1A CABLES2 ZZZ3 STAC SEC61B PANK3 MED24 EIF4A1 MAP1LC3B KATNAL1 CSNK1A1 CMIP CDC25A LDLR VMP1 UTRN RANBP2
RHOA SLC6A6 COL1A1 ADIPOR2 TBL1XR1 KIF3C SERBP1 PRNP CNOT6L CLVS1 PSME3 TRIP6 USP31 RNMT TMEM64 KIAA0930 UTP20 SUN1 NUP62 SKAP2 PKDCC RAB11FIP3 AP1S3 GTF2A1 PRKAA1
GNB1 MSMO1 PAICS YTHDF1 ATP8B2 ITGB8 CABLES1 NCS1 PLOD3 FAM47E-STBD1 ZFHX4 COL4A1 MAGI3 FXN ISOC2 XPNPEP3 FNDC3A INTS2 FHIP2A SLC8A1 SMPX GOSR2 RIC8B UBXN4 TEF
ATP2B2 MBD6 ATP6V0B TFAP2C USP49 SHPK PDIK1L ELOF1 RRAS SLC2A14 TSPAN9 ABL2 ZNF512 SRXN1 FBXL3 MECOM PDCD6 METTL2B NACA UBE2D3 RBM12 PTCH1 ATL3 FOXK1 COX15
TLE4 KCMF1 VMA21 DNM1L ZNF518A PDK3 RANBP6 UBP1 MEIOC KAT6A ANKRD46 TNPO1 ERMP1 LGALSL ZBTB37 PRDX6 ANKS6 ADAM9 SELENOI SLC1A5 PCLAF GNS GRK2 SPCS3 RAVER1
CBX2 ZC3H7B ARHGEF26 SEC16A MRPS25 SLC35A1 MRPL19 PTAR1 UBE2E1 TMEM250 RFTN1 SYNPO KDM3A MEX3A FBXO30 UBE2G1 TNRC6B CELF1 WARS1 GK5 CDC5L QKI XIRP2 TENT5A FUT9
PRICKLE1 CBX6 PHLPP2 ABCC5 ARL2BP DCTD MAPK14 PODXL IQSEC1 ULK2 UBE2L3 KMT2E ZNF451 ARHGDIB LRRC14 LRCH4 SAR1A METTL21A RNF185 TFPI HECTD1 LSM11 TIMCC SACK1D YWHAB
RNF216 TBC1D24 PDIA6 SEPTIN8 TARDBP FAF2 RBM15B TMEM127 KIAA0408 ZKSCAN8 JADE1 SEPTIN9 DISC1 OTUD4 CPE SERPINE2 PDE5A TMEM123 PTX3 SIDT1 ANP32E KDM5B KDM4B ACLY AF196969.1
VDAC3 RNF38 ENPP4 RNASEK TMEM214 ZFX AC120057.2 S100A11 UBR4 MRPS23 SPTLC2 SLC37A4 POLR1D BTBD2 GM2A ZCCHC3 SPEN DLG5 SERPINB9 SHOC2 CCNT1 IRF2BP2 EXOC1 GTF2E1 RBM19
WDR55 ACSL1 ZNF652 CNST TOB2 AC087721.2 ANKRD52 STC2 RIOK3 RAD18 ATAD5 PCGF5 ZNF277 DUSP6 ZMYM2 ARHGAP17 TRIM44 CGGBP1 CACUL1 BRK1 ZNF618 RNPS1 CD274 SLC25A44 PTGR3
MECP2 DET1 SIRAL2 FBXO22 PLEKHA2 ZNF141 POU2F2 TGFBI PPP1R12B UNC119B R3HDM2 ATP5MF-PTCD1 WDR5 SIK2 BMP7 CTSZ GLRX5 INPP5F DEDD2 SLC7A5 FNBP1 GRSF1 KAT7 FRMD6 LPGAT1
COL5A1 LASP1 ATP6V0A2 SLC7A11 MYCT1 TACSTD2 CTTNBP2 ONECUT2 CLOCK RNF213 SNX16 ACP2 RNF44 SLC2A3 PACS1 SLC39A10 TMEM183A CSNK1E GDAP2 TRAM2 HMGB3 PLS1 EEF2 LMO3 MYBL1
PAIP1 TRPM7 ASF1B GALNT2 NOP2 RAB21 TSPYL4 MYOF CXCL3 WDR36 NBEAL1 NBEA GOLM1 MGLL MUL1 CTPS1 RAB27B DDX17 MRPL4 JOSD1 TTPAL ZNF598 ZFR FLNA MTSS1
RPS28 SCARB2 SLC6A15 MCF2L SRP9 PTGFRN TPP1 MDM2 SAPCD2 CDC42BPB HDHD3 MTMR9 LIMD1 FAM204A ABL1 ADPGK OAZ2 BCL7B TCP1 INTS4 SFXN1 PPP6R3 CDC42SE2 AK5 KCTD12
KIF1B LPCAT1 EHD3 FTO MAP4 COG2 SCN3B DDI2 RDH10 SELENON USP33 RPS6KA4 LARP4 CDC14B GAB1 EDEM1 NHSL1 FOXG1 NUP50 PLCXD3 PPM1E TBC1D22B WDR45B SLC25A25 SLC25A36
ZIC5 MCM10 TMEM121B G2E3 PRPS2 RUBCN GPATCH8 ZBTB18 CARM1 SPTBN2 RFX1 ANKH DCTN4 LRRC45 ARFGEF1 ENSA PXDN MAPRE2 AL121758.1 TMEM135 PEX19 AGO2 TMEM222 ZNF264 TSTD2
GLUL DOCK9 CMTM6 EIF1 SEC11A EMSY TOMM20 HIC1 RAB2A MYZAP DDX47 ATP6V0A1 NF2 CDK2 GPRASP2 TOMM22 LXN CPT1A SRSF4 MEAK7 BASP1 IBA57 LYPD3 ATXN7L3 POMT1
TOGARAM1 EHD4 PYCR2 PSMB4 ZBTB4 SMAD2 SLC25A1 SLC71A1 NCSTN CDK17 EIF4B PBXIP1 MTUS1 HIF1AN CTCF GET1 FKBP1A OTUB1 ZNF273 H4C16 ITM2B EIF4G1 GSK3B TUT4 NR4A1
KLF7 EPB41L1 DPYSL2 ADAMTS4 ZBTB7A ILK TFRC CCDC127 HNRNPU PPIF SLC5A6 NECAP1 APLN ERO1A TMED10 TAF9B RGP1 ZNF655 BLOC1S5-TXNDC5 PRRX1 MAFK RRM1 HECTD2 FLRT2 SMPD4
IMP4 COLGALT1 ADM OLFM3 SH3GL1 GPX8 HPS6 SPTAN1 KDM3B PRKCA NBL1 SLC1A4 NUDT4 USP36 RNF20 BIRC2 AAGAB CLCC1 ZMYND8 TGFBR3 TSPYL1 SEC61A1 AKAP11 RSRC2 AC118553.2
RAI14 CLDN6 LYSMD4 SIN3B KLC1 MAP3K20 CDX2 PRIMPOL B4GALT1 COPS2 RPL28 IFRD1 TUBB2B RUNX1 GCLM GFOD1 AC137834.1 SRSF6 CCDC71L ATE1 FSD1L RTCA ASB8 CKAP4 YIPF6
ZFYVE21 UNKL DEPP1 SOCS5 NAB1 ADAR CAPRIN1 ASB1 SLC48A1 MMP3 MIGA1 TMBIM1 MGAT5 AQR FCGR3A BLCAP TOP2B SLC16A2 CTDSPL2 VSIG10 MBNL1 NRP2 STK40 STX7 FAF1
FAM241A COL4A2 ZNF12 PTCD1 FSD1 CACFD1 NCOA1 SUPT16H ARHGAP32 ZNF502 AFDN CNEP1R1 TRIM28 WDFY2 KMT2A TRIP10 MDK NOM1 AMMECR1 PDLIM1 TSPYL5 VASH2 MAP2K1 ADAMTS19 NACC1
SPATA2L ZNF681 SPAG9 LIPA PCSK6 SRSF1 RERE DAPK1 BCLAF1 HCFC1 C1GALT1 MUC3A HBEGF CSNK1G3 RAB18 TPM1 RYBP ZNF621 HS1BP3 HIPK2 GPD2 PIM1 DDX5 DERL1 SOD2
PDXP GABARAP MAP4K4 CCDC43 FYCO1 LRRFIP1 ALPK3 RAB14 SNX3 NFIB ZYG11B ZNF704 LPP ZNF691 MARCHF6 LSAMP TTC14 PURB MRRF APOLD1 XRCC5 TNFAIP1 INSR XPR1 TBC1D9
TBPL1 FBXW2 RPRD1B FBXL18 GPRC5B MDM4 MAF1 KREMEN1 NAMPT ASXL1 TCF7L2 RAPGEF1 RNF26 HMGA1 PGK1 REPS2 CNOT8 CARHSP1 SDAD1 LAMTOR1 DIRAS2 FOXO3 SAE1 TWF1 CDC42BPA
FNDC3B PCDH10 CELF5 PGRMC1 AC132217.2 SUMO3 AP3S1 GLS SNAP23 SEC24D SLC24A2 VSNL1 ASXL2 MRPS26 PAK2 TET3 RBM39 EFEMP1 NR3C1 GSDME MESD SLC22A23 RAB39A AGO1 E2F7
INO80C PPT1 GPALPP1 STEAP3 TAX1BP1 FOXO1 RPL22 RCHY1 PTDSS1 DNAJC6 PTP4A1 EBP PTGER4 UPRT RTL8A AIF1L FOXP1 GNA12 POLR2M TMEM181 NDST1 SNX1 LATS2 SLC39A9 SSH2
TMTC3 COBLL1 THBS1 PAFAH1B1 STOM NDUFV2 PTPN11 RAB4B-EGLN2 PML CELF2 FBXL20 POFUT1 APPL1 CXADR C5orf15 NUP43 GRB10 MAPK3 PRKAA2 AC006064.6 NEK6 ARHGAP18 HYCC2 SNTB2 IGF2BP1
COQ9 ALDH18A1 SYS1 LRRC59 RCOR1 NEBL CTDSP2 ARIH1 JMJD1C UBXN2B PHTF1 LBH TMBIM6 PUM2 ADGRF5 ZNF346 MAPK1IP1L SGSH SESTD1 ALDH1A2 RFWD3 ID4 NUSAP1 PRPF19 ELF1
AFF2 HIF1A AFAP1 IL1R1 KLF13 ERRFI1 MAPK1 RTN3 NEMP1 GPR107 CCSER2 NHLRC2 RRM2B DNM3 CTSB NAA15 RAB13 HYCC1 STMN2 LIPH IBTK ARL4C LUC7L ZNF254 UGGT1
CAVIN2 TMEM14A WDR82 CA10 PTGS2 ACVR2B PIK3R1 CD37 AIMP1 IGDCC3 RGL1 PDLIM5 NAA40 RBL1 MTF2 TGOLN2 PTPN1 IGF1R ST8SIA4 ACAP2 GXYLT1 PRKD3 MYO1D DCP2 MAP7
GNG4 N4BP3 AP3D1 PRC1 ZNF257 PPP2CA RBM7 SEPTIN10 PMAIP1 GRK3 ABTB2 SEPTIN2 MATR3 EIF4EBP2 NAA50 RBPMS CASQ2 TMEM80 SLC33A1 GLI3 NEU3 AQP4 TSKU TLK1 ZHX3
PSAT1 SEMA3C HNRNPA3 PPP1R16B CSNK1G2 EXTL2 TANC2 MYO9B FIGN FADS1 ELL2 ARF3 LSM1 IGFBP5 IGF2BP3 KCNK1 RSBN1 NFAT5 TNFRSF10B IDH3A LRRC3 DDX54 PCNA TNS1 BMI1
METTL9 IDH1 MYO1E ETNK1 CEP44 ELAVL2 BLOC1S6 FEM1B RIMOC1 AKAP12 SNX17 REST TRAPPC1 HNRNPAB MOB1B DCAF12 ZNF100 CDV3 DTNA EOGT SETD5 CDK14 URI1 TSN GCH1
STBD1 DENND3 VAMP3 TLE3 TSPAN14 USP22 TMEM87B CREB5 CPSF4 SPRED1 EFNB2 REPIN1 SLC7A2 DCAF7 ETV3 BTBD7 EPHB4 AXL DBT COX6C FOXRED2 CNP NEFL RPL37A ELF2
PHF11 DCAF10 ZNF134 DIDO1 TAF6 C1orf198 C1orf115 TOP2A AC011511.4 GALNT10 ERGIC1 STRN3 NCOR1 RAB11FIP2 SERINC1 AREL1 HIPK3 RBSN ATP2B4 CTTN MMD ZMYM3 C1orf52 PTPN4 SLC4A7
HMGA2 RBFOX2 SLC60A2 AC013489.1 PKP4 OSTM1 ALCAM HACD2 PPP1R15B RCC1 FYTTD1 COL6A3 INO80D TRIM65 TSPAN1 COL8A1 EIF2S3 GNB5 ZFAND3 TCF12 SLC44A1 SUN2 GOLGA3 SREBF2 EFR3A
HIPK1 SPTBN1 ZFAND6 AP1S2 ARCN1 BIRC5 TRAK1 RNF217 PLPBP STEAP2 EFHD2 PHIP GJA1 AC068831.6 RAD9A SOX17 SH3BP5 TTBK2 TRAM1 COX18 PRKAB2 SRPRB LEMD2 ZBTB21 ANKRD13A
UFM1 MAGT1 MTMR12 ALDH3A2 RAC1 TOM1L2 MACROH2A1 AC069288.1 SRRM4 RAB11A REV3L TPPP RPP14 CAP1 ENO2 PEAK1 LAMA5 FHL2 SMIM12 ZNF708 PTEN MITF WWC3 ADAMTS5 BACH1
FCF1 SMURF2 CCL22 DDX3X TMEM184C YWHAE CHRM3 STIM1 SYNJ2 ARHGEF11 PDE4D RNASEH2C LZTR1 MAP1B GTF2E2 EIF2S1 CD59 SPATS2 MFN2 CARD10 PEBP1 POGK STAM2 ACER3 SETD1A
USP9X FAIM2 AL135905.2 DCBLD2 TPD52L1 PTK2B HNRNPC MED20 SORL1 TFDP2 GBE1 NRXN3 FAM3A Z83844.2 ZNF460 TSC22D1 UBE2K CDH1 SCN4B KLHL21 COPS7A TTC3 AJUBA PLEKHA8 KRAS
ARPP19 SLAMF6 KCTD20 RPS6KB1 MME TMPRSS13 MTCH2 PTBP3 USP25 ING1 RAB1A RMDN3 ZCCHC24 NAP1L1 CDON YOD1 PLEKHB1 RTL6 AKIRIN1 DCPH1 MIEF2 SPRYD3 ATP5PF TSC22D2 SULF2
SS18 GFRA1 RMND5A VAMP7 ZNF609 SLC38A2 KDSR ZFP37 NSD2 SH3BGRL2 GPRC5A MLEC AMPD2 TAB2 IGF2 ATP6V1A SIX5 DPM2 LANCL1 FBN1 FLYWCH1 PHTF2 ATXN7L3B METTL16 ZNF91
PNPO KANK1 SOAT1 BTBD1 RAF1 IL1RAP EIF2B1 ESYT1 ENC1 ITPRIP ANLN SNX33 PHF10 ESAM AL096711.2 APLP2 FKBP1C ATP9A BNIP2 SH2B3 PPP2R1A SERPINB8 GAA RICTOR ITGAV
ANKRD33B MS4A1 ABLIM1 TENT5B RCC2 UBE2Z USB1 KCTD2 CBX5 ZSCAN25 YPEL5 FBLN5 NIPSNAP3A IMPACT POLDIP3 BTG1 IPO9 ADD3 ITGB5 AGK RNF144B GNAI1 SLC35F6 PALM2AKAP2 BNIP3L
ATP11A RORB GLIS3 SETD7 UBE2A DUSP3 POLR1B CD2AP STYX MAP3K2 ZBTB38 NLK GAD2 FEM1C HMGN4 CDH5 ABLIM3 TMEM184B KAZN TRMT61A ATXN1 RPL39 SYT4 POLR3H BAG4
THBS2 AHR PPP1CA EIF1AX POLR2G WTAP RALGAPB FERMT2 SLFN5 GATD1 LDLRAD3 MYO5A TGIF2 WDR37 OCRL SMAD5 RPUSD1 TIMP3 ITPRID2 SERPINE1 B4GALT4 LIFR MAN1C1 CWF19L1 CAMSAP2
CYB561A3 PFAS EGLN2 UPF1 PLEKHA1 UBE2G2 RAB11FIP5 CHP1 PCCA CHD6 MTM1 KLHL28 ATPAF1 CYB5R3 TMEM33 DHTKD1 SMCHD1 CCDC90B IGF2BP2 SCRN3 MRTFB RASGEF1A SELENOT CASP2 CLCN4
SLC39A14 DFFB FTSJ1 MGRN1 MADD OSBPL8 JPH1 AP1M1 SRF ANKRD27 IFRD2 PPP1R2 SNU13 ZNF253 IFNAR1 KEAP1 AKR1B1 TCF3 CNOT6 PAIP2 TMEM106B NRIP3 BLOC1S3 PELI1 KLHL13
PGAP1 PDHA1 AC021087.5 PIK3C2B GIT2 POLDIP2 ZNF148 SNX10 ZNF516 TRIM36 MMP16 UBE3C EIF5 KLHL24 PPIL4 CDCA5 TXNDC5 TMEM167A MPDZ ZNF250 RAB3C NUAK1 CXXC5 MYLIP TRPS1
XPO1 UBE2O SASH1 RRBP1 CORO2B RALBP1 KLHDC3 CNTRL YWHAZ ANTXR2 ADCY9 TMEM101 TMEM65 NCK1 LIMK1 PYGO2 MIS12 WNT5A HTD2 SH3PXD2A OAS3 CERS6 ARHGAP5 TIMM13 BAMBI
PKN3 PLXNA2 SPTLC1 LRRC41 ATP2B3 SZT2 MTF1 F2R YAP1 DHCR24 UNC80 MRM2 YEATS2 WDR90 KDELR2 LYRM7 VASH1 PHF13 BCL2 ZNF185 ATP1B2 SSR1 RGMA CHMP2B TRAPPC2
LIN7C RIT1 HAX1 ILF3 TMX3 ZNF594 WEE1 EXOC2 SGK1 PPP1CB ELOVL6 VHL CSE1L IRGQ SMARCD2 AGPAT4 HMGXB4 SRPK1 CHST3 PHACTR4 RUSC1 DFFA ENAH KMT2C SCOC
PDS5A RSU1 MAP2K4 RBM4 SUMO2 TAGLN2 XIAP OLR1 MCM4 CACNA1C CECR2 R3HDM4 ATAD1 RNF125

microRNA: hsa-miR-542-3p
